Organism: Mus musculus
Source: MSigDB 2026.2.Mm, Mammalian Phenotype Ontology

Members (12):
Col7a1, Slc27a4, Plec, Dsp, Lamc2, Ahdc1, Adamts10, Itgb4, Lama5, Col17a1, Lamb3, Trp63

Set: MP_ABNORMAL_EPIDERMAL_DERMAL_JUNCTION_MORPHOLOGY
any structural anomaly of the multi-layer basement membrane between the dermis and epidermis that serves to adhere the dermis and epidermis, provide mechanical support for the epidermis, and forms a barrier to cells and large molecules across the junction
Exact source: MP:0011159
